# normal telomere localization during mitotic interphase

Organism: Schizosaccharomyces pombe
Source: PomBase single-locus phenotype annotations

A cellular process phenotype in which telomere localization, a process in which a telomere is transported to, and/or maintained in, a specific location, is normal (i.e. indistinguishable from wild type) during interphase of the mitotic cell cycle.

Genes whose perturbation gives this phenotype (2):
- alp4 (gamma tubulin complex GCP2 subunit Alp4): alp4-C(566-784) (partial_amino_acid_deletion, Overexpression, microscopy) PMID:16611238
- rdp1 (RNA-directed RNA polymerase (RDRC) Rdp1): rdp1-D903A (amino_acid_mutation, Not assayed or wild type, microscopy) PMID:15615848

Identifier: FYPO:0004974
Synonyms: normal telomere localisation during mitotic interphase; normal telomere localization during interphase of mitotic cell cycle; normal telomere localization during mitotic interphase during vegetative growth; normal telomere tethering to nuclear periphery during mitotic interphase
Parent terms: is a normal telomere localization
